# Keloid

Organism: Homo sapiens
Source: Enrichr library Jensen TISSUES
Set type: genes or proteins expressed in a tissue or cell type
Resource: http://tissues.jensenlab.org/

Genes (29):
- TNC (tenascin C)
- SMAD2 (SMAD family member 2)
- DENND1C (DENN domain containing 1C)
- POSTN (periostin)
- MMP1 (matrix metallopeptidase 1)
- AIRIM (AFG2 interacting ribosome maturation factor)
- SCML4 (Scm polycomb group protein like 4)
- TGFB2 (transforming growth factor beta 2)
- MIR4328 (microRNA 4328)
- SMAD3 (SMAD family member 3)
- CD34 (CD34 molecule)
- AHDC1 (AT-hook DNA binding motif containing 1)
- TGFB3 (transforming growth factor beta 3)
- IFFO1 (intermediate filament family orphan 1)
- TGFB1 (transforming growth factor beta 1)
- SERPINE1 (serpin family E member 1)
- SERPINH1 (serpin family H member 1)
- CACNA1G-AS1 (CACNA1G antisense RNA 1)
- DCN (decorin)
- ELN (elastin)
- CCN2 (cellular communication network factor 2)
- CCDC34 (coiled-coil domain containing 34)
- PAQR4 (progestin and adipoQ receptor family member 4)
- LRRC61 (leucine rich repeat containing 61)
- APCDD1 (APC down-regulated 1)
- ACTR3C (actin related protein 3C)
- NEDD4 (NEDD4 E3 ubiquitin protein ligase)
- HUS1B (HUS1 checkpoint clamp component B)
- GDF6 (growth differentiation factor 6)
